# NOL11

Organism: Homo sapiens
Source: Harmonizome dataset Pathway Commons Protein-Protein Interactions
Set type: interacting protein
Association: protein-protein associations from low-throughput or high-throughput protein-protein interaction data
Measurement: association by data aggregation

nucleolar protein 11.  (NCBI Entrez Gene Database, 25926)

Genes (10):
- RNF2 (ring finger protein 2)
- MARK3 (microtubule affinity regulating kinase 3)
- APP (amyloid beta precursor protein)
- MYC (MYC proto-oncogene, bHLH transcription factor)
- EED (embryonic ectoderm development)
- HNRNPF (heterogeneous nuclear ribonucleoprotein F)
- UBC (ubiquitin C)
- UBD (ubiquitin like modifier D)
- SIRT7 (sirtuin 7)
- GNB1 (G protein subunit beta 1)

Link: http://www.ncbi.nlm.nih.gov/gene/25926
